Organism: Macaca mulatta
Source: Gene Ontology annotations
Aspect: molecular function
Evidence codes: IBA biological aspect of ancestor; IEA electronic annotation

Genes annotated directly (1):
- ADSL (adenylosuccinate lyase): enables, IEA; IBA

GO term: N6-(1,2-dicarboxyethyl)AMP AMP-lyase (fumarate-forming) activity
Catalysis of the reaction: N6-(1,2-dicarboxyethyl)AMP = fumarate + AMP.
Identifier: GO:0004018
Parent terms: is a amidine-lyase activity
